# N-acetyltransferase activity

Organism: Xenopus tropicalis
Source: Gene Ontology annotations
Aspect: molecular function
Evidence codes: IBA biological aspect of ancestor; IEA electronic annotation

Catalysis of the transfer of an acetyl group to a nitrogen atom on the acceptor molecule.

Genes annotated directly: enables, IEA; IBA (10):
nat8.2, nat14, nat8, nat8.5, LOC100489681, nat8.6, nat8.7, nat8b.2, nat8.4, nat8.3

Genes annotated directly: enables, IEA (6):
naa10 nat10 nat8l aanat nat9 naa80

Genes annotated directly: enables, IBA (4):
LOC116409859, LOC116409860, cml, sat2

Further genes annotated to more specific terms (30):
atat1, bloc1s1, crebbp, ep300, esco1, esco2, gnpnat1, gtf2b, gtf3c4, hat1, ing3, kat2a, kat2b, kat5, kat6a, kat7, kat8, mcm3ap, meaf6, naa20, naa30, naa40, naa50, naa60, ncoa1,
ncoa3, sat1, satl1, taf1, XB22062350

Identifier: GO:0008080
Parent terms: is a acetyltransferase activity
Child terms with annotated genes: aralkylamine N-acetyltransferase activity (1); arylamine N-acetyltransferase activity (1); diamine N-acetyltransferase activity (2); glucosamine 6-phosphate N-acetyltransferase activity (1); protein N-acetyltransferase activity (29); tRNA cytidine N4-acetyltransferase activity (1); mRNA cytidine N-acetyltransferase activity (1); 18S rRNA cytidine N-acetyltransferase activity (1)
